GO Biological Process Annotations 2023
Organism: Homo sapiens
Source: Harmonizome
curated annotations of genes with biological processes

CHFR, MOS (negative regulation of metaphase/anaphase transition of meiotic cell cycle; Any process that stops, prevents or reduces the frequency, rate or extent of metaphase/anaphase transition of meiotic cell cycle. (Gene Ontology, GO_1902103))
FBXO5, MOS, USP44 (negative regulation of metaphase/anaphase transition of cell cycle; Any process that stops, prevents or reduces the frequency, rate or extent of metaphase/anaphase transition of cell cycle. (Gene Ontology, GO_1902100))
CDC25A, CDC25B, CDC25C (positive regulation of meiotic cell cycle phase transition)
USP17L2 (regulation of meiotic cell cycle phase transition; Any process that modulates the frequency, rate or extent of meiotic cell cycle phase transition. (Gene Ontology, GO_1901993))
CLU, HSPA8, LAMP2 (protein targeting to lysosome involved in chaperone-mediated autophagy)
SIRT6 (regulation of transcription factor catabolic process)
APAF1 (response to mitotic cell cycle checkpoint signaling; A process that acts directly to delay or stop progression through the cell cycle in response to signals generated as a result of mitotic cell cycle checkpoint signaling; contributes to a mitotic cell cycle checkpoint. (Gene Ontology, GO_0072414))
MOS (negative regulation of meiotic cell cycle phase transition; Any process that stops, prevents or reduces the frequency, rate or extent of meiotic cell cycle phase transition. (Gene Ontology, GO_1901994))
CDC6, CDK10, MTBP (traversing start control point of mitotic cell cycle; A cell cycle process by which a cell commits to entering S phase via a positive feedback mechanism between the regulation of transcription and G1 CDK activity. (Gene Ontology, GO_0007089))
ZDHHC15 (protein targeting to Golgi apparatus)
NR1H3 (negative regulation of secretion of lysosomal enzymes; Any process that decreases the rate, frequency or extent of secretion of lysosomal enzymes, the controlled release of lysosomal enzymes by a cell. (Gene Ontology, GO_0090341))
NOG, TGFB2 (negative regulation of epithelial to mesenchymal transition involved in endocardial cushion formation)
CDC25A, CDC25B, CDC25C, USP17L2 (regulation of G2/MI transition of meiotic cell cycle)
HES1 (positive regulation of mitotic cell cycle, embryonic; Any process that activates or increases the frequency, rate or extent of progression through the embryonic mitotic cell cycle. (Gene Ontology, GO_0045977))
CEP19 (vesicle targeting, trans-Golgi to periciliary membrane compartment)
CTNNB1, FZD3 (negative regulation of mitotic cell cycle, embryonic; Any process that stops, prevents or reduces the rate or extent of progression through the embryonic mitotic cell cycle. (Gene Ontology, GO_0045976))
NR1H3 (regulation of secretion of lysosomal enzymes; Any process that modulates the rate, frequency or extent of secretion of lysosomal enzymes, the controlled release of lysosomal enzymes by a cell. (Gene Ontology, GO_0090182))
AP1AR, WIPI1 (vesicle targeting, trans-Golgi to endosome; The process in which vesicles are directed to specific destination membranes during transport from the trans-Golgi to the endosome. (Gene Ontology, GO_0048203))
EIF2AK2 (regulation of translational initiation by iron; Any process that modulates the frequency, rate or extent of the translation of certain mRNAs involved in iron metabolism; regulated by the concentration of iron. (Gene Ontology, GO_0006447))
TNNT3 (positive regulation of calcium-dependent ATPase activity)
ABCA1 (regulation of high-density lipoprotein particle assembly; Any process that modulates the frequency, rate, or extent of high-density lipoprotein particle assembly. High-density lipoprotein particle assembly is the aggregation and arrangement of proteins and lipids to form a high-density lipoprotein particle. (Gene Ontology, GO_0090107))
ACMSD, GUCA1B, SPHK2 (regulation of purine nucleotide biosynthetic process; Any process that modulates the frequency, rate or extent of purine nucleotide biosynthetic processes. (Gene Ontology, GO_1900371))
TCIM, CEMIP, DIPK2A, EGFR, WNT5A (regulation of protein kinase C activity; Any process that modulates the frequency, rate or extent of protein kinase C activity. (Gene Ontology, GO_1900019))
APCS, PITX3 (negative regulation of exo-alpha-sialidase activity; Any process that stops, prevents or reduces the frequency, rate or extent of exo-alpha-sialidase activity. (Gene Ontology, GO_1903016))
ATF6, ATF6B, HSPA5, WFS1 (regulation of ATF6-mediated unfolded protein response)
BAZ1A (regulation of heterochromatin organization)
MAPRE1 (protein localization to astral microtubule)
ANGPTL3, ANGPTL4, APOC1, APOC3, HDAC9, SORT1 (negative regulation of lipoprotein lipase activity; Any process that stops or reduces the activity of the enzyme lipoprotein lipase. (Gene Ontology, GO_0051005))
IMPACT, MTOR, SH3BGRL (regulation of cytoplasmic translational initiation)
ACSL3 (positive regulation of phosphatidylcholine biosynthetic process; Any process that activates or increases the frequency, rate or extent of phosphatidylcholine biosynthetic process. (Gene Ontology, GO_2001247))
